lateral semicircular canal epithelium
Mus musculus, Alliance of Genome Resources curated wild-type expression

Identifier: EMAPA:17823
Parent terms: is a semicircular canal epithelium; part of lateral semicircular canal
Aspect: anatomical structure

Genes expressed here (10):
- Aldh1a1 (aldehyde dehydrogenase family 1, subfamily A1): (TS26, RNA in situ) PMID:15161092
- Gfi1 (growth factor independent 1 transcription repressor): (TS25, knock-in reporter) PMID:31077553; (TS24, knock-in reporter) PMID:31077553; 2 more
- Hmx3 (H6 homeobox 3): (TS21, knock-in reporter) PMID:9435283
- Hmx2 (H6 homeobox 2): (TS26, knock-in reporter) PMID:11748138
- Myo6 (myosin VI): (TS22, immunohistochemistry) PMID:31077553
- Zbtb11 (zinc finger and BTB domain containing 11): (TS21, RNA in situ) PMID:15031101
- Lhx3 (LIM homeobox protein 3): (TS22, immunohistochemistry) PMID:31077553
- Bcl2l1 (BCL2-like 1): (TS22, immunohistochemistry) PMID:20652952
- Ephb2 (Eph receptor B2): (TS22, knock-in reporter) PMID:10839360
- Mir183 (microRNA 183): (TS26, RNA in situ) PMID:21360794
